STUVE-WIEDEMANN SYNDROME
Homo sapiens, DisGeNET, all sources

UMLS: C0796176
Class: Disease or Syndrome

Score 0.3 or more (1):
LIFR

Score below 0.1, mostly text-mined (6):
CYP1B1, GNAQ, LIF, SOAT1, CRLF1, PNPLA6
